IRAK2 (Homo sapiens): relations recorded in curated interaction databases

IRAK2 interacts with ARAF (IntAct/BioGRID) [PMID 21903422]; BAG3 (IntAct/BioGRID) [PMID 21903422]; CANX (IntAct/BioGRID) [PMID 32707033]; CCDC47 (IntAct) [PMID 21903422]; CDC37 (IntAct/BioGRID) [PMID 21903422]; COQ8A (IntAct/BioGRID) [PMID 21903422]; CTSG (IntAct/BioGRID) [PMID 32707033]; DEFA1 (IntAct) [PMID 32707033]; DEFA1B (IntAct) [PMID 32707033]; ELANE (IntAct/BioGRID) [PMID 32707033]; FASTKD5 (IntAct/BioGRID) [PMID 21903422]; HCK (IntAct/BioGRID) [PMID 32707033]; HRAS (HPRD) [PMID 11744690]; HSP90AA1 (BioGRID) [PMID 22939624]; HSP90AB1 (IntAct) [PMID 22939624]; IL1R1 (BioGRID/HPRD) [PMID 9374458]; IQCB1 (IntAct/BioGRID) [PMID 21903422]; IQSEC1 (IntAct/BioGRID) [PMID 21903422]; IRAK1 (BIND/IntAct/BioGRID/HPRD) [PMID 10383454, 12138165, 21903422]; IRAK3 (BIND/IntAct/BioGRID/HPRD) [PMID 10383454, 21903422]; IRAK4 (IntAct/DIP/BioGRID) [PMID 20485341, 21903422]; LACRT (IntAct/BioGRID) [PMID 32707033]; LCN2 (IntAct/BioGRID) [PMID 32707033]; LTF (IntAct/BioGRID) [PMID 32707033]; LYN (IntAct/BioGRID) [PMID 32707033].
IRAK2 interacts with MAP2K1 (IntAct/BioGRID) [PMID 32707033]; MME (IntAct/BioGRID) [PMID 17342744]; MPO (IntAct/BioGRID) [PMID 32707033]; MYD88 (BIND/IntAct/DIP/BioGRID/HPRD) [PMID 9374458, 10383454, 20485341, 22011580]; N4BP2L2 (IntAct/BioGRID) [PMID 28514442]; PELI1 (BioGRID/HPRD) [PMID 17675297]; PELI2 (BioGRID/HPRD) [PMID 17675297]; PELI3 (BioGRID/HPRD) [PMID 17675297]; PSEN1 (BioGRID) [PMID 18996842]; RBBP4 (IntAct) [PMID 21903422]; RNF152 (BioGRID) [PMID 31930677]; SARM1 (BioGRID) [PMID 21903422]; SENP1 (BioGRID) [PMID 33961781]; SESTD1 (IntAct/BioGRID) [PMID 21903422, 28514442, 33961781]; SH3GLB1 (IntAct/BioGRID) [PMID 32707033]; SH3GLB2 (IntAct/BioGRID) [PMID 32707033]; SMAD2 (BIND/HPRD) [PMID 15761153]; SMURF1 (BIND/HPRD) [PMID 15761153]; SNRNP200 (IntAct/BioGRID) [PMID 21903422]; STT3A (IntAct/BioGRID) [PMID 21903422]; SUB1 (IntAct/BioGRID) [PMID 32707033]; TARDBP (IntAct/BioGRID) [PMID 21903422]; TICAM2 (BIND/HPRD) [PMID 12721283]; TIRAP (IntAct/BioGRID/HPRD) [PMID 11544529, 21903422]; TLR3 (BioGRID) [PMID 17878161].
IRAK2 interacts with TLR4 (HPRD) [PMID 9625770]; TNFAIP3 (BioGRID) [PMID 21220427]; TNFSF9 (BioGRID) [PMID 24084649]; TOLLIP (IntAct/BioGRID) [PMID 21903422]; TRAF6 (BIND/IntAct/BioGRID/HPRD) [PMID 9374458, 10383454, 17878161, 21903422, 21988832, 26250868 and 3 more]; TRIM25 (BioGRID) [PMID 29117863]; TUBA4A (IntAct/BioGRID) [PMID 28514442]; YTHDF1 (IntAct/BioGRID) [PMID 21903422]; YTHDF2 (IntAct) [PMID 21903422]; ZC3H12A (IntAct/BioGRID) [PMID 21903422]; ZC3H12C (IntAct/BioGRID) [PMID 21903422].
IRAK2 is in a complex with IRAK1 (CORUM) [PMID 10383454].